Organism: Schizosaccharomyces pombe
Source: PomBase single-locus phenotype annotations

Genes whose perturbation gives this phenotype (1):
- pdc2 (topoisomerase II-associated deadenylation-dependent mRNA-decapping factor): pdc2delta (deletion, cell growth assay) PMID:28031482

Phenotype: normal mRNA deadenylation
A metabolism phenotype observed in the vegetative growth phase of the life cycle in which shortening of the poly(A) tail of a nuclear-transcribed mRNA is normal (i.e. indistinguishable from wild type).
Identifier: FYPO:0005994
Synonyms: normal mRNA deadenylation during vegetative growth; normal nuclear-transcribed mRNA poly(A) tail shortening
Parent terms: is a RNA metabolism phenotype; is a normal cellular process during vegetative growth; is a gene expression regulation phenotype during vegetative growth; is a nucleic acid metabolism phenotype during vegetative growth
